Disease: glycogen storage disease V
Species: Mus musculus
Database: Rat Genome Database disease ontology annotations
Description: A glycogen storage disease that is characterized by onset of exercise intolerance and muscle cramps in childhood or adolescence and that has material basis in homozygous or compound heterozygous mutation in the PYGM gene, which encodes muscle glycogen phosphorylase, on chromosome 11q13.
Identifier: DOID:2746
Synonyms: glycogenosis 5; glycogen storage disease 5; Glycogen Storage Disease Type 5; glycogen storage disease type V; GSD5; GSD V
Parent terms: is a autosomal recessive disease; is a glycogen storage disease
Evidence codes: IAGP association of genotype and phenotype; ISO sequence orthology

Genes annotated directly (4):
- Ace (angiotensin I converting enzyme): ISO from CTD PMID:12666117
- Catsper1 (cation channel, sperm associated 1): ISO from ClinVar PMID:12118255
- Hif1a (hypoxia inducible factor 1, alpha subunit): IAGP from MouseDO
- Pygm (muscle glycogen phosphorylase): IAGP from MouseDO; ISO from OMIM; ISO from ClinVar PMID:10417800; 2 more
